# MLX (MAX dimerization protein MLX)

Organism: Homo sapiens
Source: ChEA3 tissue library, liver
Content: genes co-expressed with the factor in samples of this tissue

Co-expressed genes (300):
MDH2, SLC25A4, CIB1, COX5A, UQCRFS1, CIAO2B, MRPL16, TECR, ZNF524, TXN2, UQCRFS1P1, MIEN1, LGALS4, APRT, ATP5MC3, HIGD2A, GPX2, TXNDC17, PPA2, AKR7A2, MCAT, MRPS7, AL353898.1, IDH3B, PRELID1,
SLC25A1, NUDT16L1, SPR, PSENEN, CALML4, ATP6V0B, MTFMT, CYC1, SIGMAR1, ARPIN-AP3S2, MRPL43, TECRP1, GMDS, PRELID1P1, COX6B1, NDUFS2, ATP5MJ, NDUFS3, MRPL34, LA16C-3G11.7, JAGN1, ABITRAM, GDF9, SLC67A1-AS, RP11-234B24.6,
APOO, MGST3, GPI, PLGRKT, AGR2, SLC25A5P1, MRPS35, ACTBP9, EIF3K, CBLC, CTB-102L5.4, HEBP2, PSMD8, ZNF706, MRPS18B, TMEM179B, CHCHD2, MMP28, MRPS18A, UBA52P6, MRPL13, YIPF1, SUPT4H1, CHMP2A, TFF1,
RP11-566K19.12, GALE, SLC35A1, TMEM177, POLR3K, AIMP2, TADA1, CISD3, BCL2L15, INPP1, MLST8, ATP5MF, TMEM45B, PRADC1, ERN2, ACTBP11, CHMP4C, NDUFA10, RAB5IF, TMEM147, RASSF7, METTL5, MSL3B, MED18, PDCD2L,
AOC1, PRDX3, MRPS11, HM13, CYP2S1, NUDT5, FAHD1, ATP5PO, TMEM230, TIMM23, ATP5F1EP2, MRPS34, HSPD1P6, CCDC74BP1, TSPO, SDHAF3, ALG1, TMEM120A, TSPAN8, TMX2, MRPL48, PPP1R14D, SLC61A1, POP7, MGC2752,
BANF1P3, BPNT1, AGR3, GLRX2, POLR2H, SELENOW, POP4, MRPL15, ACTG1P19, ZDHHC12, EIF4A1P4, SLC67A1, PHLDA2, DPY30, RNPEP, EXOSC3P1, CKMT1B, BIK, NHP2, SYNGR2, METTL23, ACTBP2, PEX7, ACTG1P1, MRPL14,
PSMG3, CTC-512J14.7, CKMT1A, TMEM54, ERG28, RPS6P25, ELOF1, EIF4A1P10, RP1-232L24.4, TRMT112, UBE2SP2, GAPDHP21, ARPC1A, TSG101, HMOX2, FXYD3, CHCHD10, GTF3A, ALG3, ATP5F1B, VPS29, CACYBPP2, AC011933.2, UBBP4, CINP,
TNFRSF11A, ELOVL1, EMC6, RPL26L1, CCDC107, GAPDHP1, KRT8P20, ECE2, GAPDHP60, OXLD1, RP11-288E14.2, UQCC3, GAPDHP72, BLOC1S1, AC069542.1, GAPDHP38, SLC17A7, MRPL12, SLC25A5, ATP5IF1, MALL, TIMM13, PSMD10, CYSTM1, ETHE1,
SRP9, COA8, KRT8P9, MTX2, RP11-681N23.1, RP11-64K7.1, RP11-575C1.1, RP11-435I10.4, POLR2K, TMCO1, SULT2B1, PHPT1, NPM1P6, COX5B, IMP4, CTD-2132N18.3, C14orf39, LTAP1, PDCD5, MRPL38, MISP, MVB12A, MRPL44, EIF5AL1, BECN1,
CLPP, EMC7, METTL26, TIMM17A, POLR2J, CIMIP2A, DHRS7B, PDZD11, RP11-372E1.1, MANSC1, NDUFA8, DEGS2, COA3, IMP3, RDH14, KRT8P45, TOMM5, SMIM31, ELL3, SCO2, STK16, SDHAF1, TSLIG3C, ORMDL2, FDFT1,
LDHAP4, RPL24P2, TMEM160, MED29, C1QBP, NACA4P, RP11-339B9.1, MYL12B, MCRIP2, NOSIP, SDR16C5, RP11-692N5.2, LSM2, CTC-260F20.3, SUCLG1, SPCS2P4, LDHAP7, ATP5F1D, TTC22, NDUFA3, KRT8P5, PPP2R5D, RP11-486A14.1, AC073264.10, PSMC4,
NDUFA9, AC018738.2, RPS6P20, HSPA8P8, RP11-889L3.4, TXNL1, TOMM22, TFF2, HINT1, NDUFAB1, AP1S1, SPG21, SNAPIN, JPT1, BUD31, UQCRHL, RP13-198D9.4, ACTG1P12, EFNA4, C17orf58, PTGES2, PRXL2B, NAA20, ANKRD13C-DT, RP11-447H19.1
